Factor: CEBPB (CCAAT enhancer binding protein beta) (part 7 of 13)
Species: Homo sapiens
Database: GTRD 20.06
Method: at least one ChIP-seq meta-cluster of the factor in the promoter, -1000 to +100 bp from the transcription start site

Bound genes, continued:
ENSG00000271456, ENSG00000271474, ENSG00000271477, ENSG00000271486, ENSG00000271494, ENSG00000271495, ENSG00000271499, ENSG00000271500, ENSG00000271526, ENSG00000271536, ENSG00000271537, ENSG00000271538, ENSG00000271543, ENSG00000271565, ENSG00000271569, ENSG00000271586, ENSG00000271600, ENSG00000271608, ENSG00000271612, ENSG00000271616, ENSG00000271625, ENSG00000271666, ENSG00000271667, ENSG00000271680, ENSG00000271698,
ENSG00000271711, ENSG00000271714, ENSG00000271727, ENSG00000271741, ENSG00000271779, ENSG00000271784, ENSG00000271849, ENSG00000271853, ENSG00000271855, ENSG00000271857, ENSG00000271874, ENSG00000271888, ENSG00000271894, ENSG00000271900, ENSG00000271918, ENSG00000271919, ENSG00000271938, ENSG00000271943, ENSG00000271959, ENSG00000271970, ENSG00000271980, ENSG00000271991, ENSG00000272002, ENSG00000272006, ENSG00000272021,
ENSG00000272057, ENSG00000272081, ENSG00000272086, ENSG00000272104, ENSG00000272145, ENSG00000272146, ENSG00000272154, ENSG00000272162, ENSG00000272164, ENSG00000272172, ENSG00000272192, ENSG00000272195, ENSG00000272205, ENSG00000272250, ENSG00000272259, ENSG00000272269, ENSG00000272273, ENSG00000272277, ENSG00000272281, ENSG00000272282, ENSG00000272319, ENSG00000272346, ENSG00000272356, ENSG00000272374, ENSG00000272384,
ENSG00000272389, ENSG00000272400, ENSG00000272410, ENSG00000272438, ENSG00000272446, ENSG00000272455, ENSG00000272459, ENSG00000272476, ENSG00000272502, ENSG00000272508, ENSG00000272523, ENSG00000272524, ENSG00000272525, ENSG00000272556, ENSG00000272562, ENSG00000272579, ENSG00000272601, ENSG00000272617, ENSG00000272619, ENSG00000272645, ENSG00000272647, ENSG00000272657, ENSG00000272662, ENSG00000272663, ENSG00000272677,
ENSG00000272679, ENSG00000272693, ENSG00000272721, ENSG00000272734, ENSG00000272741, ENSG00000272752, ENSG00000272762, ENSG00000272772, ENSG00000272779, ENSG00000272800, ENSG00000272801, ENSG00000272822, ENSG00000272827, ENSG00000272834, ENSG00000272865, ENSG00000272869, ENSG00000272888, ENSG00000272894, ENSG00000272916, ENSG00000272921, ENSG00000272931, ENSG00000272967, ENSG00000272980, ENSG00000272994, ENSG00000273004,
ENSG00000273007, ENSG00000273015, ENSG00000273025, ENSG00000273046, ENSG00000273049, ENSG00000273062, ENSG00000273106, ENSG00000273112, ENSG00000273129, ENSG00000273137, ENSG00000273154, ENSG00000273155, ENSG00000273167, ENSG00000273171, ENSG00000273179, ENSG00000273184, ENSG00000273189, ENSG00000273217, ENSG00000273249, ENSG00000273255, ENSG00000273257, ENSG00000273259, ENSG00000273269, ENSG00000273270, ENSG00000273272,
ENSG00000273291, ENSG00000273297, ENSG00000273331, ENSG00000273341, ENSG00000273345, ENSG00000273352, ENSG00000273356, ENSG00000273360, ENSG00000273373, ENSG00000273432, ENSG00000273433, ENSG00000273497, ENSG00000273515, ENSG00000273537, ENSG00000273570, ENSG00000273571, ENSG00000273586, ENSG00000273596, ENSG00000273623, ENSG00000273628, ENSG00000273637, ENSG00000273654, ENSG00000273674, ENSG00000273677, ENSG00000273704,
ENSG00000273712, ENSG00000273724, ENSG00000273731, ENSG00000273734, ENSG00000273736, ENSG00000273750, ENSG00000273763, ENSG00000273784, ENSG00000273812, ENSG00000273844, ENSG00000273876, ENSG00000273903, ENSG00000273904, ENSG00000273908, ENSG00000273942, ENSG00000273961, ENSG00000273998, ENSG00000274022, ENSG00000274055, ENSG00000274086, ENSG00000274114, ENSG00000274127, ENSG00000274149, ENSG00000274150, ENSG00000274154,
ENSG00000274167, ENSG00000274170, ENSG00000274173, ENSG00000274199, ENSG00000274242, ENSG00000274245, ENSG00000274259, ENSG00000274269, ENSG00000274272, ENSG00000274293, ENSG00000274299, ENSG00000274317, ENSG00000274322, ENSG00000274330, ENSG00000274353, ENSG00000274356, ENSG00000274381, ENSG00000274414, ENSG00000274430, ENSG00000274471, ENSG00000274481, ENSG00000274500, ENSG00000274503, ENSG00000274579, ENSG00000274605,
ENSG00000274617, ENSG00000274666, ENSG00000274693, ENSG00000274709, ENSG00000274732, ENSG00000274760, ENSG00000274817, ENSG00000274819, ENSG00000274827, ENSG00000274836, ENSG00000274845, ENSG00000274855, ENSG00000274884, ENSG00000274903, ENSG00000274915, ENSG00000274922, ENSG00000274934, ENSG00000274949, ENSG00000275012, ENSG00000275017, ENSG00000275033, ENSG00000275054, ENSG00000275071, ENSG00000275084, ENSG00000275103,
ENSG00000275157, ENSG00000275161, ENSG00000275198, ENSG00000275201, ENSG00000275227, ENSG00000275254, ENSG00000275280, ENSG00000275294, ENSG00000275314, ENSG00000275348, ENSG00000275359, ENSG00000275372, ENSG00000275381, ENSG00000275386, ENSG00000275400, ENSG00000275406, ENSG00000275414, ENSG00000275437, ENSG00000275448, ENSG00000275502, ENSG00000275508, ENSG00000275515, ENSG00000275547, ENSG00000275559, ENSG00000275609,
ENSG00000275645, ENSG00000275646, ENSG00000275647, ENSG00000275656, ENSG00000275673, ENSG00000275674, ENSG00000275681, ENSG00000275689, ENSG00000275693, ENSG00000275784, ENSG00000275826, ENSG00000275827, ENSG00000275834, ENSG00000275839, ENSG00000275856, ENSG00000275866, ENSG00000275871, ENSG00000275908, ENSG00000275944, ENSG00000275945, ENSG00000275968, ENSG00000275971, ENSG00000275980, ENSG00000275997, ENSG00000276019,
ENSG00000276030, ENSG00000276058, ENSG00000276067, ENSG00000276074, ENSG00000276087, ENSG00000276089, ENSG00000276100, ENSG00000276116, ENSG00000276141, ENSG00000276150, ENSG00000276179, ENSG00000276185, ENSG00000276189, ENSG00000276214, ENSG00000276229, ENSG00000276294, ENSG00000276302, ENSG00000276309, ENSG00000276397, ENSG00000276412, ENSG00000276413, ENSG00000276418, ENSG00000276428, ENSG00000276460, ENSG00000276470,
ENSG00000276486, ENSG00000276496, ENSG00000276520, ENSG00000276528, ENSG00000276530, ENSG00000276569, ENSG00000276576, ENSG00000276609, ENSG00000276632, ENSG00000276667, ENSG00000276673, ENSG00000276678, ENSG00000276680, ENSG00000276685, ENSG00000276706, ENSG00000276718, ENSG00000276755, ENSG00000276763, ENSG00000276784, ENSG00000276805, ENSG00000276828, ENSG00000276892, ENSG00000276897, ENSG00000276945, ENSG00000276975,
ENSG00000276991, ENSG00000276992, ENSG00000277072, ENSG00000277108, ENSG00000277129, ENSG00000277142, ENSG00000277143, ENSG00000277188, ENSG00000277269, ENSG00000277288, ENSG00000277304, ENSG00000277306, ENSG00000277319, ENSG00000277357, ENSG00000277397, ENSG00000277408, ENSG00000277426, ENSG00000277427, ENSG00000277444, ENSG00000277447, ENSG00000277460, ENSG00000277465, ENSG00000277466, ENSG00000277493, ENSG00000277498,
ENSG00000277511, ENSG00000277524, ENSG00000277527, ENSG00000277542, ENSG00000277544, ENSG00000277563, ENSG00000277568, ENSG00000277577, ENSG00000277583, ENSG00000277599, ENSG00000277602, ENSG00000277611, ENSG00000277653, ENSG00000277672, ENSG00000277673, ENSG00000277705, ENSG00000277718, ENSG00000277746, ENSG00000277752, ENSG00000277755, ENSG00000277757, ENSG00000277782, ENSG00000277795, ENSG00000277809, ENSG00000277828,
ENSG00000277830, ENSG00000277831, ENSG00000277907, ENSG00000277948, ENSG00000277966, ENSG00000277967, ENSG00000277973, ENSG00000277977, ENSG00000277981, ENSG00000277986, ENSG00000278009, ENSG00000278013, ENSG00000278020, ENSG00000278029, ENSG00000278040, ENSG00000278041, ENSG00000278045, ENSG00000278050, ENSG00000278072, ENSG00000278102, ENSG00000278144, ENSG00000278151, ENSG00000278206, ENSG00000278215, ENSG00000278217,
ENSG00000278234, ENSG00000278236, ENSG00000278256, ENSG00000278275, ENSG00000278292, ENSG00000278319, ENSG00000278324, ENSG00000278330, ENSG00000278334, ENSG00000278342, ENSG00000278382, ENSG00000278388, ENSG00000278400, ENSG00000278419, ENSG00000278428, ENSG00000278441, ENSG00000278451, ENSG00000278482, ENSG00000278513, ENSG00000278526, ENSG00000278580, ENSG00000278589, ENSG00000278592, ENSG00000278630, ENSG00000278683,
ENSG00000278736, ENSG00000278745, ENSG00000278752, ENSG00000278773, ENSG00000278778, ENSG00000278802, ENSG00000278813, ENSG00000278819, ENSG00000278822, ENSG00000278830, ENSG00000278852, ENSG00000278862, ENSG00000278863, ENSG00000278866, ENSG00000278868, ENSG00000278874, ENSG00000278876, ENSG00000278879, ENSG00000278880, ENSG00000278892, ENSG00000278898, ENSG00000278905, ENSG00000278908, ENSG00000278911, ENSG00000278917,
ENSG00000278919, ENSG00000278922, ENSG00000278924, ENSG00000278941, ENSG00000278952, ENSG00000278953, ENSG00000278958, ENSG00000278963, ENSG00000278964, ENSG00000278965, ENSG00000278966, ENSG00000278971, ENSG00000278972, ENSG00000278977, ENSG00000278980, ENSG00000278982, ENSG00000278985, ENSG00000278986, ENSG00000278993, ENSG00000278997, ENSG00000278999, ENSG00000279001, ENSG00000279005, ENSG00000279007, ENSG00000279010,
ENSG00000279013, ENSG00000279014, ENSG00000279018, ENSG00000279022, ENSG00000279029, ENSG00000279030, ENSG00000279031, ENSG00000279034, ENSG00000279035, ENSG00000279036, ENSG00000279040, ENSG00000279042, ENSG00000279043, ENSG00000279045, ENSG00000279048, ENSG00000279054, ENSG00000279061, ENSG00000279063, ENSG00000279065, ENSG00000279066, ENSG00000279067, ENSG00000279075, ENSG00000279076, ENSG00000279082, ENSG00000279083,
ENSG00000279086, ENSG00000279089, ENSG00000279090, ENSG00000279091, ENSG00000279098, ENSG00000279100, ENSG00000279103, ENSG00000279109, ENSG00000279113, ENSG00000279114, ENSG00000279118, ENSG00000279119, ENSG00000279123, ENSG00000279126, ENSG00000279128, ENSG00000279130, ENSG00000279133, ENSG00000279135, ENSG00000279137, ENSG00000279140, ENSG00000279142, ENSG00000279144, ENSG00000279146, ENSG00000279148, ENSG00000279152,
ENSG00000279154, ENSG00000279157, ENSG00000279161, ENSG00000279164, ENSG00000279166, ENSG00000279171, ENSG00000279174, ENSG00000279176, ENSG00000279180, ENSG00000279183, ENSG00000279184, ENSG00000279189, ENSG00000279190, ENSG00000279193, ENSG00000279198, ENSG00000279199, ENSG00000279201, ENSG00000279202, ENSG00000279204, ENSG00000279209, ENSG00000279212, ENSG00000279220, ENSG00000279221, ENSG00000279225, ENSG00000279229,
ENSG00000279231, ENSG00000279233, ENSG00000279235, ENSG00000279237, ENSG00000279239, ENSG00000279243, ENSG00000279244, ENSG00000279246, ENSG00000279248, ENSG00000279250, ENSG00000279253, ENSG00000279255, ENSG00000279256, ENSG00000279259, ENSG00000279282, ENSG00000279283, ENSG00000279288, ENSG00000279289, ENSG00000279296, ENSG00000279302, ENSG00000279304, ENSG00000279306, ENSG00000279310, ENSG00000279314, ENSG00000279320,
ENSG00000279322, ENSG00000279326, ENSG00000279329, ENSG00000279330, ENSG00000279340, ENSG00000279344, ENSG00000279348, ENSG00000279352, ENSG00000279354, ENSG00000279360, ENSG00000279362, ENSG00000279363, ENSG00000279365, ENSG00000279366, ENSG00000279368, ENSG00000279370, ENSG00000279374, ENSG00000279376, ENSG00000279378, ENSG00000279379, ENSG00000279386, ENSG00000279390, ENSG00000279396, ENSG00000279403, ENSG00000279404,
ENSG00000279406, ENSG00000279407, ENSG00000279411, ENSG00000279412, ENSG00000279420, ENSG00000279421, ENSG00000279422, ENSG00000279427, ENSG00000279430, ENSG00000279431, ENSG00000279432, ENSG00000279447, ENSG00000279448, ENSG00000279450, ENSG00000279452, ENSG00000279464, ENSG00000279465, ENSG00000279466, ENSG00000279470, ENSG00000279472, ENSG00000279473, ENSG00000279474, ENSG00000279478, ENSG00000279479, ENSG00000279482,
ENSG00000279488, ENSG00000279489, ENSG00000279491, ENSG00000279497, ENSG00000279498, ENSG00000279509, ENSG00000279513, ENSG00000279518, ENSG00000279520, ENSG00000279521, ENSG00000279522, ENSG00000279531, ENSG00000279534, ENSG00000279539, ENSG00000279542, ENSG00000279543, ENSG00000279549, ENSG00000279550, ENSG00000279551, ENSG00000279554, ENSG00000279562, ENSG00000279567, ENSG00000279575, ENSG00000279576, ENSG00000279578,
ENSG00000279579, ENSG00000279584, ENSG00000279587, ENSG00000279590, ENSG00000279591, ENSG00000279592, ENSG00000279598, ENSG00000279599, ENSG00000279600, ENSG00000279601, ENSG00000279602, ENSG00000279605, ENSG00000279613, ENSG00000279616, ENSG00000279620, ENSG00000279625, ENSG00000279628, ENSG00000279631, ENSG00000279635, ENSG00000279638, ENSG00000279641, ENSG00000279642, ENSG00000279644, ENSG00000279649, ENSG00000279650,
ENSG00000279657, ENSG00000279659, ENSG00000279665, ENSG00000279672, ENSG00000279673, ENSG00000279677, ENSG00000279679, ENSG00000279682, ENSG00000279683, ENSG00000279684, ENSG00000279689, ENSG00000279690, ENSG00000279691, ENSG00000279693, ENSG00000279695, ENSG00000279697, ENSG00000279698, ENSG00000279699, ENSG00000279701, ENSG00000279705, ENSG00000279708, ENSG00000279711, ENSG00000279713, ENSG00000279719, ENSG00000279729,
ENSG00000279733, ENSG00000279735, ENSG00000279737, ENSG00000279741, ENSG00000279742, ENSG00000279743, ENSG00000279744, ENSG00000279748, ENSG00000279749, ENSG00000279752, ENSG00000279753, ENSG00000279754, ENSG00000279755, ENSG00000279756, ENSG00000279766, ENSG00000279768, ENSG00000279771, ENSG00000279772, ENSG00000279774, ENSG00000279775, ENSG00000279781, ENSG00000279790, ENSG00000279796, ENSG00000279799, ENSG00000279806,
ENSG00000279809, ENSG00000279811, ENSG00000279815, ENSG00000279829, ENSG00000279833, ENSG00000279834, ENSG00000279836, ENSG00000279840, ENSG00000279841, ENSG00000279853, ENSG00000279859, ENSG00000279862, ENSG00000279865, ENSG00000279869, ENSG00000279872, ENSG00000279879, ENSG00000279881, ENSG00000279884, ENSG00000279886, ENSG00000279887, ENSG00000279892, ENSG00000279900, ENSG00000279901, ENSG00000279907, ENSG00000279909,
ENSG00000279910, ENSG00000279917, ENSG00000279918, ENSG00000279925, ENSG00000279926, ENSG00000279939, ENSG00000279940, ENSG00000279945, ENSG00000279962, ENSG00000279964, ENSG00000279972, ENSG00000279976, ENSG00000279977, ENSG00000279979, ENSG00000279983, ENSG00000279992, ENSG00000279996, ENSG00000280000, ENSG00000280006, ENSG00000280010, ENSG00000280017, ENSG00000280022, ENSG00000280023, ENSG00000280027, ENSG00000280032,
ENSG00000280040, ENSG00000280042, ENSG00000280046, ENSG00000280048, ENSG00000280050, ENSG00000280051, ENSG00000280053, ENSG00000280056, ENSG00000280057, ENSG00000280060, ENSG00000280061, ENSG00000280068, ENSG00000280069, ENSG00000280070, ENSG00000280088, ENSG00000280104, ENSG00000280105, ENSG00000280107, ENSG00000280125, ENSG00000280129, ENSG00000280130, ENSG00000280132, ENSG00000280138, ENSG00000280139, ENSG00000280140,
ENSG00000280141, ENSG00000280144, ENSG00000280151, ENSG00000280153, ENSG00000280154, ENSG00000280155, ENSG00000280161, ENSG00000280166, ENSG00000280167, ENSG00000280177, ENSG00000280182, ENSG00000280183, ENSG00000280186, ENSG00000280187, ENSG00000280188, ENSG00000280189, ENSG00000280190, ENSG00000280193, ENSG00000280194, ENSG00000280196, ENSG00000280198, ENSG00000280201, ENSG00000280211, ENSG00000280214, ENSG00000280215,
ENSG00000280217, ENSG00000280219, ENSG00000280220, ENSG00000280221, ENSG00000280226, ENSG00000280227, ENSG00000280232, ENSG00000280233, ENSG00000280241, ENSG00000280247, ENSG00000280251, ENSG00000280254, ENSG00000280257, ENSG00000280264, ENSG00000280265, ENSG00000280277, ENSG00000280283, ENSG00000280284, ENSG00000280285, ENSG00000280291, ENSG00000280295, ENSG00000280298, ENSG00000280299, ENSG00000280302, ENSG00000280303,
ENSG00000280304, ENSG00000280308, ENSG00000280316, ENSG00000280317, ENSG00000280318, ENSG00000280319, ENSG00000280325, ENSG00000280326, ENSG00000280327, ENSG00000280331, ENSG00000280340, ENSG00000280345, ENSG00000280348, ENSG00000280354, ENSG00000280357, ENSG00000280360, ENSG00000280362, ENSG00000280363, ENSG00000280364, ENSG00000280365, ENSG00000280367, ENSG00000280379, ENSG00000280380, ENSG00000280381, ENSG00000280387,
ENSG00000280389, ENSG00000280392, ENSG00000280393, ENSG00000280399, ENSG00000280400, ENSG00000280401, ENSG00000280408, ENSG00000280416, ENSG00000280417, ENSG00000280419, ENSG00000280422, ENSG00000280426, ENSG00000280438, ENSG00000280439, ENSG00000280440, ENSG00000280447, ENSG00000280450, ENSG00000280454, ENSG00000280537, ENSG00000280554, ENSG00000280571, ENSG00000280607, ENSG00000280649, ENSG00000280671, ENSG00000280711,
ENSG00000280734, ENSG00000280778, ENSG00000280817, ENSG00000280828, ENSG00000280850, ENSG00000280852, ENSG00000280890, ENSG00000280893, ENSG00000280904, ENSG00000280958, ENSG00000280968, ENSG00000280987, ENSG00000281010, ENSG00000281039, ENSG00000281112, ENSG00000281126, ENSG00000281159, ENSG00000281162, ENSG00000281167, ENSG00000281267, ENSG00000281269, ENSG00000281282, ENSG00000281295, ENSG00000281311, ENSG00000281332,
ENSG00000281348, ENSG00000281369, ENSG00000281472, ENSG00000281501, ENSG00000281523, ENSG00000281527, ENSG00000281566, ENSG00000281571, ENSG00000281613, ENSG00000281635, ENSG00000281641, ENSG00000281655, ENSG00000281656, ENSG00000281676, ENSG00000281741, ENSG00000281760, ENSG00000281769, ENSG00000281772, ENSG00000281781, ENSG00000281808, ENSG00000281825, ENSG00000281855, ENSG00000281881, ENSG00000281938, ENSG00000282218,
ENSG00000282278, ENSG00000282358, ENSG00000282413, ENSG00000282432, ENSG00000282501, ENSG00000282502, ENSG00000282527, ENSG00000282682, ENSG00000282718, ENSG00000282742, ENSG00000282804, ENSG00000282827, ENSG00000282834, ENSG00000282836, ENSG00000282842, ENSG00000282855, ENSG00000282864, ENSG00000282865, ENSG00000282870, ENSG00000282885, ENSG00000282922, ENSG00000282943, ENSG00000282946, ENSG00000282949, ENSG00000282988,
ENSG00000282993, ENSG00000282995, ENSG00000283000, ENSG00000283023, ENSG00000283064, ENSG00000283097, ENSG00000283101, ENSG00000283138, ENSG00000283142, ENSG00000283143, ENSG00000283147, ENSG00000283155, ENSG00000283156, ENSG00000283162, ENSG00000283179, ENSG00000283186, ENSG00000283189, ENSG00000283201, ENSG00000283202, ENSG00000283208, ENSG00000283219, ENSG00000283224, ENSG00000283228, ENSG00000283233, ENSG00000283234,
ENSG00000283241, ENSG00000283249, ENSG00000283253, ENSG00000283257, ENSG00000283263, ENSG00000283269, ENSG00000283285, ENSG00000283295, ENSG00000283299, ENSG00000283312, ENSG00000283332, ENSG00000283342, ENSG00000283352, ENSG00000283354, ENSG00000283356, ENSG00000283367, ENSG00000283390, ENSG00000283396, ENSG00000283411, ENSG00000283412, ENSG00000283421, ENSG00000283430, ENSG00000283440, ENSG00000283445, ENSG00000283451,
ENSG00000283460, ENSG00000283472, ENSG00000283485, ENSG00000283495, ENSG00000283511, ENSG00000283515, ENSG00000283518, ENSG00000283525, ENSG00000283533, ENSG00000283549, ENSG00000283553, ENSG00000283554, ENSG00000283563, ENSG00000283580, ENSG00000283582, ENSG00000283583, ENSG00000283584, ENSG00000283586, ENSG00000283590, ENSG00000283602, ENSG00000283617, ENSG00000283619, ENSG00000283623, ENSG00000283635, ENSG00000283659,
ENSG00000283669, ENSG00000283675, ENSG00000283693, ENTPD1, ENTPD1-AS1, ENTPD3-AS1, ENTPD4, ENTPD5, ENTPD6, ENTR1, ENTREP1, ENTREP2, ENTREP3, ENY2, EOGT, EOLA1, EOLA1-DT, EOLA2, EOLA2-DT, EP300, EP400, EP400P1, EPAS1, EPB41, EPB41L1,
EPB41L2, EPB41L3, EPB41L4A, EPB41L4A-AS3, EPB41L4B, EPB41L5, EPB42, EPC1, EPC1-AS1, EPC2, EPCIP-AS1, EPDR1, EPG5, EPGN, EPHA1, EPHA1-AS1, EPHA2, EPHA3, EPHA4, EPHA6, EPHA7, EPHB1, EPHB2, EPHB3, EPHB4,
EPHB6, EPHX1, EPHX2, EPHX3, EPHX4, EPIC1, EPIST, EPM2A, EPM2A-DT, EPM2AIP1, EPN1, EPN2, EPN2-AS1, EPN3, EPOP, EPOR, EPPIN, EPRS1, EPS15, EPS15-AS1, EPS15L1, EPS8, EPS8L1, EPS8L2, EPS8L3,
EPSTI1, EPYC, EQTN, ERAP1, ERAP2, ERAS, ERBB2, ERBB3, ERBB4, ERBIN, ERC1, ERC2, ERCC1, ERCC2, ERCC3, ERCC4, ERCC5, ERCC6, ERCC6L, ERCC6L2, ERCC6L2-AS1, ERCC8, EREG, ERF, ERFE,
ERG, ERG28, ERGIC1, ERGIC2, ERGIC3, ERH, ERI1, ERI2, ERI3, ERICH1, ERICH3, ERICH3-AS1, ERICH5, ERICH6, ERICH6-AS1, ERLEC1, ERLIN1, ERLIN2, ERLN, ERMAP, ERMARD, ERMN, ERMP1, ERN1, ERN2,
ERO1A, ERO1B, ERP27, ERP29, ERP44, ERRFI1, ERV3-1, ERVE-5, ERVFRD-1, ERVH48-1, ERVK3-1, ERVV-1, ERVW-1, ESAM, ESAM-AS1, ESCO1, ESCO2, ESD, ESF1, ESM1, ESPL1, ESPN, ESPNL, ESR1, ESR2,
ESRG, ESRP1, ESRP2, ESRRA, ESRRG, ESS2, ESYT1, ESYT2, ETAA1, ETF1, ETFA, ETFB, ETFBKMT, ETFDH, ETFRF1, ETHE1, ETNK1, ETNK1-DT, ETNK2, ETNPPL, ETS1, ETS1-AS1, ETS2, ETV1, ETV2,
ETV3, ETV4, ETV5, ETV6, ETV7, EVA1A, EVA1A-AS, EVA1B, EVA1C, EVC2, EVI2A, EVI2B, EVI5, EVI5L, EVL, EVPL, EVPLL, EVX2, EWSAT1, EWSR1, EWSR1P2, EXD1, EXD2, EXD3, EXO1,
EXO5, EXOC1, EXOC1L, EXOC2, EXOC3, EXOC3L1, EXOC3L2, EXOC3L4, EXOC4, EXOC5, EXOC6, EXOC6B, EXOC7, EXOC8, EXOG, EXOSC1, EXOSC10, EXOSC2, EXOSC3, EXOSC4, EXOSC5, EXOSC6, EXOSC7, EXOSC8, EXOSC9,
EXPH5, EXT1, EXT2, EXTL1, EXTL2, EXTL3, EXTL3-AS1, EYA1, EYA2, EYA2-AS1, EYA3, EYA4, EYS, EZH1, EZH2, EZR, F11, F11-AS1, F11R, F12, F13A1, F13B, F2, F2R, F2RL1,
F2RL2, F2RL3, F3, F5, F7, F8, FA2H, FAABTP, FAAH, FAAH2, FAAP100, FAAP20, FAAP24, FABP1, FABP12, FABP2, FABP3, FABP4, FABP5, FABP5P3, FABP5P5, FABP5P6, FABP6, FADS1, FADS2,
FADS3, FADS6, FAF1, FAF2, FAH, FAHD1, FAHD2A, FAIM, FAIM2, FALEC, FAM107A, FAM107B, FAM110A, FAM110B, FAM110C, FAM111A, FAM111A-DT, FAM111B, FAM114A1, FAM114A2, FAM117A, FAM117B, FAM120A, FAM120AOS, FAM120B,
FAM120C, FAM124B, FAM131A, FAM131B-AS2, FAM133A, FAM133B, FAM133GP, FAM135A, FAM135B, FAM13A, FAM13B, FAM13C, FAM149A, FAM149B1, FAM149B1P1, FAM149DP, FAM151B, FAM151B-DT, FAM153A, FAM153CP, FAM156A, FAM157A, FAM161A, FAM161B, FAM162A,
FAM163B, FAM167A, FAM167B, FAM168A, FAM168B, FAM169A, FAM169BP, FAM170B-AS1, FAM171A2, FAM171B, FAM174A, FAM174A-DT, FAM174B, FAM174C, FAM177B, FAM178B, FAM180A, FAM181A, FAM181A-AS1, FAM181B, FAM184A, FAM185A, FAM186A, FAM187A, FAM187B,
FAM193A, FAM193B, FAM194C, FAM197Y8, FAM199X, FAM204A, FAM20A, FAM20B, FAM20C, FAM216A, FAM216B, FAM217B, FAM218A, FAM219A, FAM219B, FAM21EP, FAM220A, FAM221A, FAM222A, FAM222A-AS1, FAM222B, FAM225A, FAM225B, FAM227A, FAM227B,
FAM228A, FAM228B, FAM229B, FAM230I, FAM234A, FAM234B, FAM237A, FAM237B, FAM240A, FAM240B, FAM241A, FAM241B, FAM242A, FAM24B, FAM32A, FAM3A, FAM3C, FAM3D, FAM41C, FAM43A, FAM47E, FAM47E-STBD1, FAM50B, FAM53A, FAM53B,
FAM66B, FAM76A, FAM76B, FAM78A, FAM78B, FAM81A, FAM81B, FAM86B3P, FAM86C1P, FAM86C2P, FAM86DP, FAM86EP, FAM86FP, FAM86GP, FAM86HP, FAM86JP, FAM86KP, FAM87B, FAM89A, FAM89B, FAM8A1, FAM91A1, FAM9A, FAM9B, FAN1,
FANCA, FANCB, FANCD2, FANCD2OS, FANCG, FANCI, FANCL, FANCM, FANK1, FANK1-AS1, FAP, FAR1, FAR2, FAR2-AS1, FAR2P1, FARP1, FARP2, FARS2, FARS2-AS1, FARS2-AS2, FARSA, FARSB, FAS, FASLG, FASN,
FASTK, FASTKD1, FASTKD2, FASTKD3, FASTKD4, FASTKD5, FAT1, FAT2, FAT3, FAT4, FAU, FAUP3, FAUP4, FAXC, FAXDC2, FBF1, FBH1, FBL, FBLIM1, FBLN1, FBLN2, FBLN5, FBLN7, FBLP1, FBN1,
FBN1-DT, FBN2, FBN3, FBP1, FBRS, FBRSL1, FBXL12, FBXL13, FBXL14, FBXL15, FBXL16, FBXL17, FBXL18, FBXL19, FBXL19-AS1, FBXL2, FBXL20, FBXL3, FBXL4, FBXL5, FBXL6, FBXL7, FBXL8, FBXL9P, FBXO10,
FBXO11, FBXO15, FBXO16, FBXO17, FBXO2, FBXO22, FBXO24, FBXO25, FBXO27, FBXO28, FBXO3, FBXO30, FBXO31, FBXO32, FBXO33, FBXO34, FBXO34-AS1, FBXO36, FBXO38, FBXO39, FBXO4, FBXO40, FBXO41, FBXO42, FBXO43,
FBXO44, FBXO45, FBXO46, FBXO48, FBXO5, FBXO6, FBXO7, FBXO8, FBXO9, FBXW10, FBXW10B, FBXW11, FBXW2, FBXW4, FBXW5, FBXW7, FBXW7-AS1, FBXW8, FBXW9, FCAMR, FCAR, FCER1A, FCER1G, FCER2, FCF1,
FCF1P3, FCF1P5, FCGR1A, FCGR1BP, FCGR2A, FCGR3A, FCGR3B, FCGRT, FCHO1, FCHO2, FCHSD1, FCHSD2, FCMR, FCN1, FCRL1, FCRL2, FCRL3, FCRL3-AS1, FCRL4, FCRL5, FCRL6, FCRLA, FCRLB, FCSK, FDCSP,
FDFT1, FDPS, FDPSP1, FDPSP5, FDPSP6, FDPSP8, FDPSP9, FDX1, FDX2, FDXACB1, FDXR, FECH, FEM1A, FEM1B, FEM1C, FEN1, FENDRR, FER, FER1L4, FER1L6, FER1L6-AS2, FERMT1, FERMT2, FERMT3, FERP1,
FERRY3, FETUB, FEZ2, FEZF1, FEZF1-AS1, FEZF2, FFAR2, FFAR3, FFAR4, FGA, FGB, FGD2, FGD3, FGD4, FGD5, FGD5-AS1, FGD6, FGF1, FGF11, FGF12, FGF12-AS1, FGF12-AS2, FGF13, FGF14, FGF14-AS2,
FGF14-IT1, FGF18, FGF19, FGF2, FGF21, FGF22, FGF23, FGF5, FGF7, FGF9, FGFBP2, FGFBP3-AS1, FGFR1, FGFR1OP2, FGFR2, FGFR3P2, FGFR3P4, FGFR4, FGFRL1, FGG, FGGY, FGL1, FGL2, FGR, FH,
FHAD1, FHDC1, FHIP1A, FHIP1A-DT, FHIP1B, FHIP2A, FHIT, FHL1, FHL1P1, FHL2, FHL3, FHL5, FHOD1, FHP1, FIBCD1, FIBIN, FIBP, FICD, FIG4, FIGN, FIGNL1, FILIP1, FILIP1L, FILNC1, FIP1L1,
FIRRE, FIRRM, FIS1, FITM2, FIZ1, FJX1, FKBP10, FKBP14, FKBP15, FKBP1A, FKBP1B, FKBP1C, FKBP2, FKBP3, FKBP4, FKBP7, FKBP8, FKBP9, FKBPL, FKRP, FKTN, FKTN-AS1, FLACC1, FLAD1, FLCN,
FLG, FLG-AS1, FLI1, FLII, FLJ12825, FLJ13224, FLJ30679, FLJ33534, FLJ38576, FLJ40194, FLJ42393, FLJ46284, FLNA, FLNB, FLNC, FLNC-AS1, FLOT1, FLOT2, FLRT3, FLT1, FLT1P1, FLT3, FLT3LG, FLVCR1, FLVCR1-DT,
FLVCR2, FLVCR2-AS1, FLYWCH1, FLYWCH2, FMC1, FMC1-LUC7L2, FMN1, FMN2, FMNL1, FMNL2, FMNL3, FMO1, FMO2, FMO4, FMO5, FMO6P, FMO9P, FMR1, FMR1-AS1, FMR1NB, FN1, FN3K, FN3KRP, FNBP1, FNBP1L,
FNBP4, FNDC1, FNDC11, FNDC3A, FNDC3B, FNDC4, FNDC5, FNDC7, FNIP1, FNIP2, FNTA, FNTB, FO393415.3, FO704657.1, FOCAD, FOCAD-AS1, FOLH1, FOLH1B, FOLR1, FOLR1-AS1, FOLR2, FOLR3, FOLR3P1, FOS, FOSB,
FOSL1, FOSL2, FOSL2-AS1, FOXA1, FOXA2, FOXA3, FOXB1, FOXC1, FOXC2, FOXD1, FOXF1, FOXF2, FOXG1, FOXJ2, FOXJ3, FOXK1, FOXK2, FOXL1, FOXL2, FOXL2NB, FOXM1, FOXN1, FOXN2, FOXN3, FOXN3-AS1,
FOXN3P1, FOXN4, FOXO1, FOXO3, FOXO3B, FOXO4, FOXP1, FOXP2, FOXP4, FOXP4-AS1, FOXQ1, FOXR2, FOXRED1, FOXRED2, FPGS, FPGT, FPGT-TNNI3K, FPR1, FPR2, FPR3, FRA10AC1, FRAS1, FRAT1, FRAT2, FREM1,
FREM2, FREM3, FRG1, FRG1-DT, FRG1BP, FRG1CP, FRG1HP, FRG1JP, FRG2B, FRG2GP, FRG2LP, FRMD1, FRMD3, FRMD4A, FRMD4B, FRMD5, FRMD6, FRMD7, FRMD8, FRMPD1, FRMPD2, FRMPD3, FRMPD4, FRRS1, FRS2,
FRS3, FRY, FRYL, FRZB, FSAF1, FSBP, FSCB, FSCN1, FSCN2, FSCN3, FSD1, FSD1L, FSD2, FSHB, FSHR, FSIP1, FSIP2, FST, FSTL1, FSTL3, FSTL4, FSTL5, FSTL5-AS1, FTCD, FTCDNL1,
FTH1, FTH1P25, FTH1P9, FTL, FTLP10, FTLP19, FTLP20, FTO, FTOP1, FTSJ1, FTSJ3, FTX, FUBP1, FUBP3, FUCA1, FUCA2, FUNDC1, FUNDC2, FUOM, FURIN, FUS, FUT1, FUT3, FUT4, FUT5,
FUT6, FUT7, FUT8, FUZ, FXN, FXNP2, FXR1, FXR2, FXYD1, FXYD2, FXYD3, FXYD4, FXYD5, FXYD6, FXYD6-AS1, FYB1, FYB2, FYCO1, FYN, FYRD1, FYTTD1, FZD1, FZD2, FZD3, FZD4,
FZD4-DT, FZD5, FZD6, FZD7, FZD8, FZD9, FZR1, G0S2, G2E3, G2E3-AS1, G3BP1, G3BP1P1, G3BP2, G6PC1, G6PC2, G6PC3, G6PD, GAA, GAB1, GAB2, GAB3, GABARAP, GABARAPL1, GABARAPL2, GABARAPL3
